Phenotype: Autoimmune hypoparathyroidism
Species: Homo sapiens
Database: Human Phenotype Ontology gene annotations
Description: A type of hypoparathyroidism with circulating antiparathyroid or anti-calcium sensing receptor antibodies indicative of autoimmunity.
Identifier: HP:0011771
Parent terms: is a Hypoparathyroidism; is a Autoimmunity

Genes with this phenotype in their diseases (1):
- CDK4 (cyclin dependent kinase 4): primary autosomal recessive microcephaly 31 (OMIM:621507, 2/2)
